positive regulation of organelle organization
Mus musculus, miEAA, miRPathDB GO Biological process mature

microRNAs (3):
- mmu-miR-142a-5p
- mmu-miR-206-3p
- mmu-miR-222-3p
